Organism: Caenorhabditis elegans
Source: Alliance of Genome Resources disease annotations
Evidence codes: IEA electronic annotation

Associated genes (2):
- bcat-1 (Branched-chain-amino-acid aminotransferase, cytosolic): implicated via orthology, IEA based on BCAT2 (Hsa)
- Y44A6D.5 (Branched-chain-amino-acid aminotransferase): implicated via orthology, IEA based on BCAT2 (Hsa)

Disease: hypervalinemia and hyperleucine-isoleucinemia
An amino acid metabolic characterized by highly elevated plasma valine and leucine concentrations that has material basis in compound heterozygous mutation in the BCAT2 gene on chromosome 19q13.
Identifier: DOID:0060950
Synonyms: BCAT2-RELATED CONDITION; branched-chain aminotransferase 2 deficiency; BRANCHED-CHAIN AMINOTRANSFERASE DEFICIENCY; HVLI
Parent terms: is a autosomal recessive disease; is a Valinemia
